Viral_Scott04_135genes
Homo sapiens, GeneSigDB

TABLE 2. Selected genes down-regulated in invasive Tif-Fos cells* *RNA from Tif-puro (X3) and Tif-Fos (X3) cells was hybridized to Affymetrix GeneChips (Humangenome U95Av2)  and the gene expression profiles were analyzed using GeneSpring. Filtering on fold changes in Tif-Fos cells that are less than those in Tif-puro cells by a factor of two identified 227 genes down-regulated by v-Fos. The table lists some of the genes that may be important for various aspects of invasion. Fold changes are given as an indication of expression differences and in some cases may be overestimated if the gene is undetectable in Tif-Fos cells.

Tissue: Viral
Study organism: Human
Platform: affy_HG-U95Av2
Source paper: PMID 14749371, Table21

Genes (134):
ACVR2A, CNN1, ACTC1, GREM1, FLG, CCND2, HSPG2, FARP1, THBS1, COL15A1, INHBB, FAT1, TPM1, FZD7, HCK, CADM1, NEK7, STAT1, HBEGF, PTGS2, LAMA4, MXRA5, FBLN1, PENK, DOK1,
TESK1, PRKD1, RHOB, CXCL12, FOXD1, IL1R1, GAS6, LDB2, PDE4B, FAS, TRIB2, ROR1, MFAP4, EFS, NRG1, MAP1B, ISLR, SNRNP48, HAS2, TES, GABBR2, PTN, TOB1, ADAMTS2, LITAF,
RAB3B, FGF2, AL928654.7, MAP1A, SEMA7A, TGFBR1, FBN1, LTBP1, MFAP5, LTBP2, PTPRN, SERPING1, CCN2, NTF3, CBLB, PTGER2, MYO1D, SULF1, F2RL1, VCAN, IGFBP3, FZD1, PALLD, EDNRA, HSPB1,
OPCML, ADCY9, C1S, ARHGEF17, RECK, COL16A1, FN1, MDK, SEMA3C, BDKRB2, CUX1, WASF3, WNT2, SGCD, LAMA2, NOTCH3, FGF7, TCF7, CPE, C1R, MRAS, CALD1, FMOD, DOK5, IGFBP5,
HAPLN1, COL8A1, RAC2, RND3, MFGE8, TCF21, PRKG1, GAS1, SFRP1, ELN, BHLHE40, TSPAN2, PLXNA2, TFPI2, QKI, SPP1, WNT5A, EFNB2, TIMP1, AMPH, TRO, ENPP2, TNFAIP3, LUM, IGFBP7,
CDK14, RALA, CRABP2, IGFBP4, FGF5, LMOD1, EFEMP1, DAB2, PLXND1
